eccrine sweat gland
Mus musculus, Alliance of Genome Resources curated wild-type expression

Identifier: EMAPA:36874
Parent terms: is a sweat gland; is a merocrine gland
Aspect: anatomical structure

Genes expressed here (1):
- Krt18 (keratin 18): (TS28, immunohistochemistry) PMID:36641754
